TTN (titin)
Homo sapiens, KEA3, ARCHS4.coexp library

Content: genes co-expressed with the kinase across public RNA-seq samples

Co-expressed genes (300):
ABLIM2 ABRA ACTA1 ACTN2 ACTN3 ADPRHL1 ADSS1 AGBL1 AGL AK1 AKAP6 ALPK2 ALPK3 AMOTL1 AMPD1 ANKRD2 ANKRD23 ANKRD39 ANO5 APOBEC2 ART1 ART3 ASB10 ASB11 ASB14
ASB15 ASB2 ASB5 ATP1B4 ATP2A1 ATP2A2 BIN1 BTBD1 CA3 CACNA1S CACNA2D1 CACNG1 CACNG6 CALML6 CAND2 CAP2 CAPN3 CASQ1 CASQ2 CASTOR2 CAV3 CAVIN4 CCDC141 CFL2 CKM
CKMT2 CLCN1 CLIC5 CLIP1 CLTCL1 CMYA5 COQ8A CORO6 COX6A2 COX7A1 CSRP3 CTNNA3 CYB5R1 DCAF6 DDIT4L DEPTOR DES DHRS7C DMD DUSP13B DUSP26 DUSP29 DYRK1B ECPAS EEF1A2
EGLN1 ENO3 FABP3 FBP2 FBXO32 FBXO40 FHL1 FHL3 FHOD3 FILIP1 FILIP1L FITM1 FLNC FNDC5 FSD2 FXYD1 FYCO1 GPD1L GRIP2 GYS1 HHATL HIPK3 HJV HMCN2 HRC
HSPB3 HSPB6 HSPB7 HSPB8 IDI2 IL17D ITGB1BP2 JPH1 JPH2 KBTBD12 KBTBD13 KCNJ11 KCNJ12 KIF13A KIF1C KLHL30 KLHL31 KLHL34 KLHL38 KLHL40 KLHL41 LAMA2 LBX1 LDB3 LMCD1
LMOD2 LMOD3 LRRC14B LRRC2 LRRC20 LRRC30 LRRC39 MACROD1 MAP4 MAPK12 MAST2 MB MEF2C MFN2 MLIP MSS51 MUSTN1 MYADML2 MYBPC1 MYBPC2 MYF6 MYH1 MYH2 MYH7 MYH7B
MYL1 MYL11 MYL2 MYL3 MYLK2 MYLK3 MYLK4 MYO18A MYO18B MYOM1 MYOM2 MYOM3 MYOT MYOZ1 MYOZ2 MYOZ3 MYPN NDUFS1 NEB NEBL NEXN NFE2L1 NMRK2 NNT NPY6RP
NRAP NT5C1A OBSCN OGDH OPTN PACSIN3 PADI2 PDE4DIP PDLIM3 PDLIM5 PEBP4 PERM1 PFKFB1 PFKM PGAM2 PGM1 PHKA1 PHKG1 PINK1 PKIA PLCD4 PLN PLPP7 POPDC1 POPDC2
PPARGC1A PPP1R12B PPP1R1A PPP1R3A PPP1R3B PPP1R3C PPP2R3A PRKAA2 PRKAG3 PRKG1 PROB1 PRSS42P PRSS44P PRSS45P PTP4A3 PYGM RAPSN RBM24 RETREG1 RHOBTB1 RPL3L RPL7P3 RTN2 RYR1 RYR2
S100A1 SAMD4A SCN4A SEMA6C SETD7 SGCA SGCD SGCG SH3BGR SHISA4 SIX1 SLC20A2 SLC25A12 SLC25A4 SLC8A1 SLN SMCO1 SMPX SMTNL1 SMTNL2 SMYD1 SNTA1 SPEG SPTB SRL
SRPK3 SSPN STAC3 STBD1 STYXL2 SVIL SVIL2P SYNM SYNPO SYNPO2 SYNPO2L SYPL2 TACC2 TBX15 TBX20 TCAP TCEA3 TECRL TMEM38A TMEM52 TMOD4 TNNC1 TNNC2 TNNI1 TNNI2
TNNT1 TNNT2 TNNT3 TPM2 TRDN TRIM54 TRIM55 TRIM63 TRIM7 TRIM72 TXLNB UBR3 UCP3 UNC45B USP13 VGLL2 VWA8 XIRP1 XIRP2 XPO4 YBX3 YIPF7 ZBTB47 ZNF106 ZYG11B
